Escherichia phage T1: curated Gene Ontology annotations
Source: UniProt-GOA
Evidence codes: IDA direct assay; ISS sequence or structural similarity

site-specific DNA-methyltransferase (adenine-specific) activity (molecular function, GO:0009007)
- M.T1 (DNA N-6-adenine-methyltransferase): enables, IDA PMID:3312202

host cell plasma membrane (cellular component, GO:0020002)
- 13 (Holin): located in, ISS
